Bethlem myopathy
Rattus norvegicus, Rat Genome Database disease ontology annotations

A congenital muscular dystrophy that is characterized by myopathy and joint contractures that progresses slowly.

Identifier: DOID:0050663
Synonyms: benign congenital muscular dystrophy; Benign Congenital Myopathy with Contractures
Parent terms: is a Contracture; is a Collagen VI-related Myopathy
Child terms with annotated genes: Bethlem myopathy 1A (4); Bethlem myopathy 1B (1); Bethlem myopathy 1C (1); Bethlem myopathy 2 (3)
Evidence codes: ISO sequence orthology; ISS sequence or structural similarity

Genes annotated directly (4):
- Col12a1 (collagen type XII alpha 1 chain): ISO from CTD
- Col6a1 (collagen type VI alpha 1 chain): ISO from CTD; ISO from ClinVar PMID:15689448; ISS from MouseDO
- Col6a2 (collagen type VI alpha 2 chain): ISO from ClinVar PMID:11381124
- Col6a3 (collagen type VI alpha 3 chain): ISO from ClinVar PMID:11992252; ISO from ClinVar PMID:15563506

Further genes annotated to more specific terms (2):
Col4a2, Nog
